Curated Gene Ontology annotations of one organism
Evidence codes: ISS sequence or structural similarity

ATP hydrolysis activity (molecular function, GO:0016887)
- CFTR (Cystic fibrosis transmembrane conductance regulator): enables, ISS

NADH dehydrogenase (ubiquinone) activity (molecular function, GO:0008137)
- MT-ND4L (NADH-ubiquinone oxidoreductase chain 4L): enables, ISS

RNA nuclease activity (molecular function, GO:0004540)
- ANG (Angiogenin): enables, ISS

actin binding (molecular function, GO:0003779)
- ANG: enables, ISS

apolipoprotein binding (molecular function, GO:0034185)
- PCSK9 (Proprotein convertase subtilisin/kexin type 9): enables, ISS

bicarbonate transmembrane transporter activity (molecular function, GO:0015106)
- CFTR: enables, ISS

chloride channel activity (molecular function, GO:0005254)
- CFTR: enables, ISS

chloride channel inhibitor activity (molecular function, GO:0019869)
- CFTR: enables, ISS

chloride transmembrane transporter activity (molecular function, GO:0015108)
- CFTR: enables, ISS

copper ion binding (molecular function, GO:0005507)
- PRNP (Major prion protein): enables, ISS
- ANG: enables, ISS

heparan sulfate proteoglycan binding (molecular function, GO:0043395)
- APOE (Apolipoprotein E): enables, ISS

heparin binding (molecular function, GO:0008201)
- APOE: enables, ISS
- ANG: enables, ISS

identical protein binding (molecular function, GO:0042802)
- APOE: enables, ISS

intracellularly ATP-gated chloride channel activity (molecular function, GO:0005260)
- CFTR: enables, ISS

low-density lipoprotein particle binding (molecular function, GO:0030169)
- PCSK9: enables, ISS

low-density lipoprotein particle receptor binding (molecular function, GO:0050750)
- APOE: enables, ISS

oxysterol binding (molecular function, GO:0008142)
- CAV1 (Caveolin-1): enables, ISS

pattern recognition receptor activity (molecular function, GO:0038187)
- TRIM5 (Tripartite motif-containing protein 5): enables, ISS

potassium channel regulator activity (molecular function, GO:0015459)
- KCNS1 (Delayed-rectifier potassium channel regulatory subunit KCNS1): enables, ISS

protein homodimerization activity (molecular function, GO:0042803)
- ANG: enables, ISS

protein serine kinase activity (molecular function, GO:0106310)
- STK4 (Serine/threonine-protein kinase 4): enables, ISS

protein serine/threonine kinase activity (molecular function, GO:0004674)
- STK4: enables, ISS

signaling receptor binding (molecular function, GO:0005102)
- ANG: enables, ISS

tRNA-specific ribonuclease activity (molecular function, GO:0004549)
- ANG: enables, ISS

ubiquitin-protein transferase activity (molecular function, GO:0004842)
- TRIM5: enables, ISS

very-low-density lipoprotein particle binding (molecular function, GO:0034189)
- PCSK9: enables, ISS

zinc ion binding (molecular function, GO:0008270)
- TES (Testin): enables, ISS

T cell costimulation (biological process, GO:0031295)
- CAV1: involved in, ISS

actin filament polymerization (biological process, GO:0030041)
- ANG: involved in, ISS

activation of innate immune response (biological process, GO:0002218)
- TRIM5: involved in, ISS

angiogenesis (biological process, GO:0001525)
- ANG: involved in, ISS

apoptotic process (biological process, GO:0006915)
- STK4: involved in, ISS

bicarbonate transport (biological process, GO:0015701)
- CFTR: involved in, ISS

cellular response to cAMP (biological process, GO:0071320)
- CFTR: involved in, ISS

cellular response to forskolin (biological process, GO:1904322)
- CFTR: involved in, ISS

chloride transmembrane transport (biological process, GO:1902476)
- CFTR: involved in, ISS

cholesterol efflux (biological process, GO:0033344)
- APOE: involved in, ISS

chylomicron remnant clearance (biological process, GO:0034382)
- APOE: involved in, ISS

cytoplasmic stress granule assembly (biological process, GO:0034063)
- ANG: involved in, ISS

hematopoietic stem cell proliferation (biological process, GO:0071425)
- ANG: involved in, ISS

high-density lipoprotein particle assembly (biological process, GO:0034380)
- APOE: involved in, ISS

hippo signaling (biological process, GO:0035329)
- STK4: involved in, ISS

intermediate-density lipoprotein particle clearance (biological process, GO:0071831)
- APOE: involved in, ISS

intracellular pH elevation (biological process, GO:0051454)
- CFTR: involved in, ISS

lipoprotein biosynthetic process (biological process, GO:0042158)
- APOE: involved in, ISS

low-density lipoprotein particle receptor catabolic process (biological process, GO:0032802)
- PCSK9: involved in, ISS

male meiotic nuclear division (biological process, GO:0007140)
- ASZ1 (Ankyrin repeat, SAM and basic leucine zipper domain-containing protein 1): involved in, ISS

melanosome organization (biological process, GO:0032438)
- APOE: involved in, ISS

membrane hyperpolarization (biological process, GO:0060081)
- CFTR: involved in, ISS

multicellular organismal-level water homeostasis (biological process, GO:0050891)
- CFTR: involved in, ISS

negative regulation of amyloid fibril formation (biological process, GO:1905907)
- APOE: involved in, ISS

negative regulation of apoptotic process (biological process, GO:0043066)
- ANG: involved in, ISS

negative regulation of cell population proliferation (biological process, GO:0008285)
- TES: involved in, ISS

negative regulation of smooth muscle cell proliferation (biological process, GO:0048662)
- ANG: involved in, ISS

negative regulation of translation in response to stress (biological process, GO:0032055)
- ANG: involved in, ISS

neuron projection development (biological process, GO:0031175)
- APOE: involved in, ISS

positive chemotaxis (biological process, GO:0050918)
- MET (Hepatocyte growth factor receptor): involved in, ISS

positive regulation of MAPK cascade (biological process, GO:0043410)
- TRIM5: involved in, ISS

positive regulation of amyloid-beta clearance (biological process, GO:1900223)
- APOE: involved in, ISS

positive regulation of canonical NF-kappaB signal transduction (biological process, GO:0043123)
- TRIM5: involved in, ISS

positive regulation of endothelial cell chemotaxis (biological process, GO:2001028)
- MET: involved in, ISS

positive regulation of endothelial cell proliferation (biological process, GO:0001938)
- ANG: involved in, ISS

positive regulation of protein secretion (biological process, GO:0050714)
- ANG: involved in, ISS

potassium ion transport (biological process, GO:0006813)
- KCNS1: involved in, ISS

protein K63-linked ubiquitination (biological process, GO:0070534)
- TRIM5: involved in, ISS

rRNA transcription (biological process, GO:0009303)
- ANG: involved in, ISS

receptor internalization (biological process, GO:0031623)
- CAV1: involved in, ISS

regulation of lipopolysaccharide-mediated signaling pathway (biological process, GO:0031664)
- TRIM5: involved in, ISS

regulation of neuron apoptotic process (biological process, GO:0043523)
- PCSK9: involved in, ISS

regulation of potassium ion transmembrane transport (biological process, GO:1901379)
- KCNS1: involved in, ISS

response to endoplasmic reticulum stress (biological process, GO:0034976)
- CFTR: involved in, ISS

response to hypoxia (biological process, GO:0001666)
- ANG: involved in, ISS

semaphorin-plexin signaling pathway (biological process, GO:0071526)
- MET: involved in, ISS

signaling (biological process, GO:0023052)
- ANG: involved in, ISS

sperm capacitation (biological process, GO:0048240)
- CFTR: involved in, ISS

spermatogenesis (biological process, GO:0007283)
- ASZ1: involved in, ISS

transepithelial water transport (biological process, GO:0035377)
- CFTR: involved in, ISS

transposable element silencing (biological process, GO:0010526)
- ASZ1: involved in, ISS

triglyceride-rich lipoprotein particle clearance (biological process, GO:0071830)
- APOE: involved in, ISS

very-low-density lipoprotein particle clearance (biological process, GO:0034447)
- APOE: involved in, ISS

FAR/SIP/STRIPAK complex (cellular component, GO:0090443)
- CTTNBP2 (Cortactin-binding protein 2): part of, ISS

Golgi apparatus (cellular component, GO:0005794)
- PCSK9: located in, ISS
- PRNP: located in, ISS

P-body (cellular component, GO:0000932)
- TRIM5: located in, ISS

angiogenin-PRI complex (cellular component, GO:0032311)
- ANG: part of, ISS

apical plasma membrane (cellular component, GO:0016324)
- CFTR: located in, ISS

basement membrane (cellular component, GO:0005604)
- ANG: located in, ISS

caveola (cellular component, GO:0005901)
- CAV1: located in, ISS

cell surface (cellular component, GO:0009986)
- PCSK9: located in, ISS

cytoplasm (cellular component, GO:0005737)
- TES: located in, ISS
- TRIM5: located in, ISS
- PCSK9: located in, ISS
- STK4: located in, ISS
- ANG: is active in, ISS
- CAV1: located in, ISS

cytoplasmic ribonucleoprotein granule (cellular component, GO:0036464)
- TRIM5: located in, ISS

dendritic spine (cellular component, GO:0043197)
- CTTNBP2: located in, ISS

early endosome (cellular component, GO:0005769)
- CFTR: located in, ISS
- PCSK9: located in, ISS

early endosome membrane (cellular component, GO:0031901)
- CFTR: located in, ISS

endocytic vesicle (cellular component, GO:0030139)
- ANG: located in, ISS

endoplasmic reticulum (cellular component, GO:0005783)
- PCSK9: located in, ISS

endoplasmic reticulum membrane (cellular component, GO:0005789)
- CFTR: located in, ISS

endosome (cellular component, GO:0005768)
- CAV1: located in, ISS

extracellular exosome (cellular component, GO:0070062)
- APOE: located in, ISS

extracellular matrix (cellular component, GO:0031012)
- APOE: located in, ISS

extracellular region (cellular component, GO:0005576)
- APOC1B (Apolipoprotein C-I, basic form): located in, ISS
- APOC1A (Apolipoprotein C-I, acidic form): located in, ISS
- APOC2 (Apolipoprotein C-II): located in, ISS
- APOE: located in, ISS
- ANG: located in, ISS

extracellular vesicle (cellular component, GO:1903561)
- APOE: located in, ISS

high-density lipoprotein particle (cellular component, GO:0034364)
- APOE: part of, ISS

intermediate-density lipoprotein particle (cellular component, GO:0034363)
- APOE: part of, ISS

late endosome (cellular component, GO:0005770)
- PCSK9: located in, ISS

low-density lipoprotein particle (cellular component, GO:0034362)
- APOE: part of, ISS

lysosome (cellular component, GO:0005764)
- PCSK9: located in, ISS

membrane (cellular component, GO:0016020)
- CFTR: located in, ISS

membrane raft (cellular component, GO:0045121)
- PRNP: colocalizes with, ISS
- CAV1: located in, ISS

mitochondrial inner membrane (cellular component, GO:0005743)
- MT-ND4L: located in, ISS
- COX5A (Cytochrome c oxidase subunit 5A, mitochondrial): located in, ISS
- MT-CYB (Cytochrome b): located in, ISS

multivesicular body, internal vesicle (cellular component, GO:0097487)
- APOE: located in, ISS

nucleolus (cellular component, GO:0005730)
- ANG: located in, ISS

nucleus (cellular component, GO:0005634)
- TRIM5: located in, ISS
- CFTR: located in, ISS
- STK4: located in, ISS
- ANG: located in, ISS; is active in, ISS

perinuclear region of cytoplasm (cellular component, GO:0048471)
- KCNS1: located in, ISS

pi-body (cellular component, GO:0071546)
- ASZ1: located in, ISS

plasma membrane (cellular component, GO:0005886)
- CFTR: located in, ISS
- KCNS1: located in, ISS
- PRNP: located in, ISS
- MC1R (Melanocyte-stimulating hormone receptor): located in, ISS
- CAV1: located in, ISS

recycling endosome membrane (cellular component, GO:0055038)
- CFTR: located in, ISS

respiratory chain complex I (cellular component, GO:0045271)
- MT-ND4L: part of, ISS

very-low-density lipoprotein particle (cellular component, GO:0034361)
- APOE: part of, ISS

voltage-gated potassium channel complex (cellular component, GO:0008076)
- KCNS1: part of, ISS

Organism: Colobus guereza
